extracellularly glutamate-gated ion channel activity (GO:0005234)
Homo sapiens, miEAA, GO Annotations indirect mature

microRNAs (24):
- hsa-miR-450a-1-3p
- hsa-miR-6890-5p
- hsa-miR-6803-5p
- hsa-miR-6842-5p
- hsa-miR-6751-5p
- hsa-miR-450b-3p
- hsa-miR-7110-5p
- hsa-miR-3123
- hsa-miR-26b-5p
- hsa-miR-1303
- hsa-miR-887-5p
- hsa-miR-3913-5p
- hsa-miR-3122
- hsa-miR-5002-5p
- hsa-miR-3925-5p
- hsa-miR-3201
- hsa-miR-4791
- hsa-miR-6835-5p
- hsa-miR-6728-5p
- hsa-miR-5089-5p
- hsa-miR-769-3p
- hsa-miR-3675-5p
- hsa-miR-6752-5p
- hsa-miR-6513-5p
